# risedronate pharmacodynamics pathway

Organism: Homo sapiens
Source: Rat Genome Database Pathway Ontology annotations
Evidence codes: EXP inferred from experiment

The pathway of risedronate-target interaction and of the biochemical or physiological responses to drug. Risedronate is a nitrogenous bisphosphonate drug used to treat bone diseases. Genetic variations can cause differences in the response of the organism to the drug.

Genes annotated directly: EXP from SMPDB (22):
TM7SF2, HMGCS1, EBP, DHCR24, FDPS, HSD17B7, GGPS1, PMVK, ACAT2, HMGCR, SQLE, IDI1, NSDHL, SOAT1, LIPA, LSS, SC5D, FDFT1, MVK, MSMO1, CYP51A1, MVD

Identifier: PW:0001838
Parent terms: is a nitrogenous bisphosphonate pharmacodynamics pathway; is a risedronate drug pathway
